Organism: Rattus norvegicus
Source: Gene Ontology annotations
Aspect: biological process
Evidence codes: ISO sequence orthology; ISS sequence or structural similarity

Genes annotated directly (5):
- Mir1a-1 (microRNA 1a-1): involved in, ISO
- Mstn (myostatin): involved in, ISS
- Myod1 (myogenic differentiation 1): acts upstream of or within, ISO
- Mir499a (microRNA 499a): involved in, ISO
- Mir1 (microRNA 1): involved in, ISO

Further genes annotated to more specific terms (3):
Mir134, Mir10a, Mir204

GO term: negative regulation of myoblast proliferation
Any process that stops, prevents or reduces the frequency, rate or extent of myoblast proliferation.
Identifier: GO:2000818
Parent terms: is a negative regulation of cell population proliferation; is a regulation of myoblast proliferation
Regulates: negatively regulates myoblast proliferation
Child terms with annotated genes: negative regulation of cardiac muscle myoblast proliferation (3)
